protein localization to cell cortex (GO:0072697)
Mus musculus, miEAA, GO Annotations indirect mature

microRNAs (8):
- mmu-miR-1192
- mmu-miR-1912-3p
- mmu-miR-344d-3p
- mmu-miR-344e-3p
- mmu-miR-410-3p
- mmu-miR-495-3p
- mmu-miR-5101
- mmu-miR-669f-3p
